PTK7 (protein tyrosine kinase 7 (inactive))
Homo sapiens, KEA3, ARCHS4.coexp library

Content: genes co-expressed with the kinase across public RNA-seq samples

Co-expressed genes (300):
SELENON, B4GALT2, MXRA8, PDLIM7, MYO1B, LZTS2, AJUBA, PTPRS, MYH9, PARVA, BCAR1, LAMC1, KDELR1, EEF2, EXT1, NOTCH3, CDC42BPB, CEMIP, CLIC4, FZD2, CTNNA1, CALD1, MXRA5, FBLN2, SDF4,
FBLN1, CCDC80, SCAF1, USP5, MARVELD1, SEPTIN10, UBFD1, STRN4, ARHGAP35, PLOD1, COL6A3, MFGE8, NDST1, LAMA5, ITGB1, ERF, NOMO2, SORBS3, NID1, SMO, TIMP2, TTYH3, FRAS1, GANAB, VAT1,
PTPRK, FLNA, ATN1, EXT2, ABL1, APP, BMP1, IRS1, CRIM1, ADAMTS2, FERMT2, ITGAV, COL18A1, SYDE1, OR7E156P, LRP5, MXRA7, DDB1, TNC, CDH11, TXNDC2, MYH10, YKT6, HYOU1, KIRREL1,
HEG1, MRC2, RCN1, FAM187B, MAST2, DOCK1, LTBP2, GPSM1, ANKRD52, LAMB2, PDGFRB, NID2, CARM1, P3H1, ADGRA2, SCARF2, FKBP10, FSTL1, CFAP144P1, ILF3, COL6A1, COL6A2, PLXNA1, MEGF8, SH3PXD2A,
OSMR, PSMD3, ARSI, COL1A1, ICMT, SLC39A7, PRR30, TPM4, FN1, TRIM42, CHST3, CDC42EP1, VCL, CD248, TAGLN, FKBP9, SPATA31C2, FSCN1, OBSL1, P4HA2, GCN1, FBXL19, GPR176, DVL3, IGFBP4,
MMP14, RAB11FIP5, THBS2, PXDN, TEAD2, CREB3L1, VASN, QSOX1, RCN3, BCL9L, TMEM63B, DAPK3, COL4A2, SNX33, AKT1, DRICH1, SPATA31D5P, MRGPRF, BGN, NT5DC2, PTPRF, TWSG1, ZBTB12, SPEM1, EMILIN1,
COL5A1, TEAD3, RHBDF1, SEMA3F, LAMP1, EHD2, FRMD6, COL16A1, ITGA11, SREBF2, RRBP1, GAS6, HOMER2P2, COL4A5, MMP2, VARS1, TAOK2, PTPA, PDIA4, COL12A1, LMNB2, NLGN2, TSPAN9, TMEM132A, SCRIB,
NACC1, LAMB1, MEGF6, APLP2, LRP1, ADAMTS7, UBA1, PRRX1, RAD23B, SPATA31A1, RARG, POFUT2, CPZ, GPR107, CUL7, SHC1, AFAP1, CCDC188, SLC12A4, ACTN1, LTBP1, TRIM28, KDM5C, CD151, COL5A2,
GARIN6, EPHB4, TRAF7, NECTIN2, ZNF512B, EIF4G1, PTPRU, PTMS, NXN, AGRN, DAG1, CALR, RANGAP1, INTS1, TMEM184B, PIK3R2, AP2A1, AEBP1, TBC1D28, GTF3C1, SH3GL1, SEC61A1, MEX3D, ITGB5, COL3A1,
PLCG1, DBN1, U2AF2, KANK2, SND1, GALNT2, SSC5D, CD276, FGFR1, DAB2IP, BAG6, CNOT12, CAVIN1, P3H3, PRKCSH, SH3BP4, MYOF, GIPC1, TWIST2, LOXL1, SLIT3, NYNRIN, TRAM2, AMOTL2, GOLGA6D,
PCOLCE, COL7A1, LLGL1, ARFGAP1, NFE2L1, CHD4, FBN1, ACIN1, P4HB, LOXL2, ACTN4, ARHGEF17, PLCB3, PLXNB2, HDLBP, CKAP4, ZC3H7B, NIBAN2, TNRC18, SH3PXD2B, MDFI, MOGS, MYL9, CHPF, INPPL1,
CHPF2, EVC, LOX, ACLY, TEAD1, NFATC4, ADAM33, KHSRP, EFEMP2, PRRC2A, ADAMTS12, UNC5B, SERPINH1, LASP1, MTA1, HNRNPL, FAT1, EXOC7, COL1A2, ANTXR1, GPC1, GPX8, MYO1C, TRIO, SPARC
